Organism: Canis lupus familiaris
Source: Gene Ontology annotations
Aspect: biological process
Evidence codes: IEA electronic annotation

Genes annotated directly (2):
- PNPT1 (polyribonucleotide nucleotidyltransferase 1): involved in, IEA
- TRMT10C (tRNA methyltransferase 10C, mitochondrial RNase P subunit): involved in, IEA

Further genes annotated to more specific terms (2):
HSD17B10, PRORP

GO term: mitochondrial RNA 5'-end processing
Any process involved in forming the mature 5' end of an RNA molecule transcribed from a mitochondrial genome; occurs in the mitochondrion.
Identifier: GO:0000964
Parent terms: is a mitochondrial RNA processing; is a RNA 5'-end processing
Child terms with annotated genes: mitochondrial tRNA 5'-end processing (3)
